A2ML1 (Homo sapiens): relations recorded in curated interaction databases

A2ML1 interacts with ACAD9 (IntAct/BioGRID) [PMID 28514442]; AGPAT1 (BioGRID) [PMID 33961781]; APTX (BioGRID) [PMID 33961781]; ARMC1 (BioGRID) [PMID 35831314]; ASCL1 (BioGRID) [PMID 33961781]; BAK1 (BioGRID) [PMID 33961781]; BEX5 (BioGRID) [PMID 33961781]; C18orf21 (BioGRID) [PMID 33961781]; C1orf35 (BioGRID) [PMID 33961781]; CCNYL1 (IntAct/BioGRID) [PMID 28514442]; CCP110 (IntAct) [PMID 35709258]; CCR1 (BioGRID) [PMID 33961781]; CDK15 (IntAct/BioGRID) [PMID 28514442, 33961781]; CEP152 (BioGRID) [PMID 24613305]; CERS3 (BioGRID) [PMID 33961781]; CMTR2 (BioGRID) [PMID 35831314]; COA5 (BioGRID) [PMID 33961781]; CORO1C (BioGRID) [PMID 33961781]; DDX39B (BioGRID) [PMID 32989256]; DOT1L (BioGRID) [PMID 35850772]; DUS2 (BioGRID) [PMID 35831314]; DUSP21 (IntAct/BioGRID) [PMID 28514442]; DYNLL2 (BioGRID) [PMID 35271311]; ECH1 (IntAct) [PMID 29426014]; ERCC3 (BioGRID) [PMID 33961781].
A2ML1 interacts with ESR2 (BioGRID) [PMID 29509190]; FAM153B (BioGRID) [PMID 33961781]; FBXO44 (BioGRID) [PMID 33961781]; FCRL5 (IntAct/BioGRID) [PMID 28514442]; FGFRL1 (BioGRID) [PMID 33961781]; FMNL2 (BioGRID) [PMID 33961781]; FNDC5 (BioGRID) [PMID 33961781]; FOXD4 (IntAct/BioGRID) [PMID 25609649]; FOXH1 (IntAct/BioGRID) [PMID 25609649]; FRMD1 (IntAct/BioGRID) [PMID 28514442, 33961781]; FSTL1 (BioGRID) [PMID 33961781]; FTH1 (IntAct/BioGRID) [PMID 28514442, 33961781]; GABPA (BioGRID) [PMID 33961781]; GMCL1 (IntAct/BioGRID) [PMID 26186194, 28514442, 33961781]; GOT1 (BioGRID) [PMID 33961781]; GPATCH2L (IntAct/BioGRID) [PMID 28514442, 33961781]; GPN1 (BioGRID) [PMID 33961781]; GPR148 (BioGRID) [PMID 33961781]; GRK4 (BioGRID) [PMID 33961781]; GSKIP (BioGRID) [PMID 33961781]; GSTK1 (BioGRID) [PMID 33961781]; HCN1 (BioGRID) [PMID 33961781]; HNRNPA1 (BioGRID) [PMID 25324306]; HSF2 (BioGRID) [PMID 33961781]; HSPA8 (BioGRID) [PMID 32687490].
A2ML1 interacts with INSC (BioGRID) [PMID 33961781]; KLHL11 (BioGRID) [PMID 33961781]; L2HGDH (IntAct/BioGRID) [PMID 26186194, 28514442, 33961781]; LOXL2 (BioGRID) [PMID 31409639]; LRRC10 (BioGRID) [PMID 33961781]; MBD4 (BioGRID) [PMID 33961781]; MBNL1 (BioGRID) [PMID 33961781]; MOGAT3 (BioGRID) [PMID 33961781]; MRM1 (BioGRID) [PMID 33961781]; MYC (BioGRID) [PMID 29467282]; NDST2 (BioGRID) [PMID 33961781]; NFAM1 (BioGRID) [PMID 33961781]; NFKB1 (IntAct) [PMID 25609649]; NHLRC2 (BioGRID) [PMID 31594818]; NINL (BioGRID) [PMID 26485645]; NPPA (IntAct/BioGRID) [PMID 28514442, 33961781]; NRSN1 (BioGRID) [PMID 33961781]; NT5C1A (BioGRID) [PMID 33961781]; NUDT3 (BioGRID) [PMID 33961781]; OR2A4 (BioGRID) [PMID 33961781]; P2RX6 (BioGRID) [PMID 33961781]; PABPN1L (BioGRID) [PMID 33961781]; PCP4 (BioGRID) [PMID 33961781]; PDE4DIP (IntAct/BioGRID) [PMID 28514442, 33961781]; PHF11 (BioGRID) [PMID 33961781].
A2ML1 interacts with PI4KA (IntAct/BioGRID) [PMID 28514442]; PI4KAP1 (BioGRID) [PMID 33961781]; PIGT (BioGRID) [PMID 33961781]; PIM1 (IntAct/BioGRID) [PMID 32707033]; PINK1 (BioGRID) [PMID 33961781]; PLAC8L1 (BioGRID) [PMID 33961781]; POLDIP3 (BioGRID) [PMID 33961781]; PPP2R2B (BioGRID) [PMID 33961781]; PRXL2A (BioGRID) [PMID 33961781]; RASSF9 (IntAct/BioGRID) [PMID 24366813]; RHBDD1 (BioGRID) [PMID 33961781]; RIPPLY3 (BioGRID) [PMID 33961781]; RNF115 (BioGRID) [PMID 33961781]; RNF8 (BioGRID) [PMID 35831895]; RPS19BP1 (BioGRID) [PMID 33961781]; RTCA (BioGRID) [PMID 33961781]; SARAF (BioGRID) [PMID 33961781]; SCN3B (BioGRID) [PMID 33961781]; SH2D3A (BioGRID) [PMID 33961781]; SLC25A6 (BioGRID) [PMID 33961781]; SLC39A11 (IntAct/BioGRID) [PMID 28514442]; SOX2 (BioGRID) [PMID 34732716]; SPTBN4 (BioGRID) [PMID 33961781]; SRRT (BioGRID) [PMID 33961781]; SSUH2 (BioGRID) [PMID 33961781].
A2ML1 interacts with ST6GALNAC6 (BioGRID) [PMID 33961781]; ST7 (BioGRID) [PMID 33961781]; STK11 (BioGRID) [PMID 33961781]; STX17 (BioGRID) [PMID 33961781]; TBC1D22B (IntAct/BioGRID) [PMID 28514442, 33961781]; TEFM (BioGRID) [PMID 33961781]; THAP10 (BioGRID) [PMID 33961781]; THRA (IntAct/BioGRID) [PMID 28514442]; TLR7 (BioGRID) [PMID 33961781]; TNFAIP3 (BioGRID) [PMID 33961781]; TNIP1 (BioGRID) [PMID 36898370]; TOX4 (IntAct/BioGRID) [PMID 28514442]; TREX2 (BioGRID) [PMID 33961781]; UBALD2 (BioGRID) [PMID 33961781]; UGT1A10 (IntAct/BioGRID) [PMID 26186194, 28514442, 33961781]; UPK1A (BioGRID) [PMID 33961781]; UPP1 (BioGRID) [PMID 33961781]; WWOX (BioGRID) [PMID 24550385]; YAF2 (BioGRID) [PMID 33961781]; ZDHHC6 (BioGRID) [PMID 33961781]; ZFAND4 (IntAct/BioGRID) [PMID 28514442, 33961781]; ZFPL1 (BioGRID) [PMID 33961781]; ZNF154 (BioGRID) [PMID 33961781]; ZNF550 (BioGRID) [PMID 33961781]; ZSCAN12 (IntAct/BioGRID) [PMID 28514442, 33961781].